Set: Lung-endothelial Cell Of Lymphatic Vessel
Species: Homo sapiens
Database: Enrichr library Tabula Sapiens
Set type: marker genes of a cell type
Resource: https://tabula-sapiens-portal.ds.czbiohub.org/

Genes (100):
ACTG1, ADIRF, ANXA2, APP, B2M, CALM1, CAVIN2, CCL21, CLDN5, CLU, EEF1A1, EIF1, FAU, FTH1, GNAS, GNG11, H3-3B, HLA-A, HLA-E, IFITM3, IGFBP7, ITM2B, JUND, KLF2, MMRN1,
MT-ATP6, MT-CO1, MT-CO2, MT-CO3, MT-CYB, MT-ND1, MT-ND2, MT-ND3, MT-ND4, MYL6, NACA, PTMA, RACK1, RAMP2, RPL11, RPL12, RPL13A, RPL14, RPL15, RPL18, RPL18A, RPL19, RPL23A, RPL26, RPL28,
RPL29, RPL3, RPL30, RPL32, RPL34, RPL35A, RPL36, RPL37, RPL37A, RPL39, RPL41, RPL5, RPL6, RPL7A, RPL8, RPL9, RPLP1, RPS11, RPS13, RPS14, RPS15, RPS15A, RPS16, RPS18, RPS19,
RPS2, RPS23, RPS24, RPS27, RPS27A, RPS28, RPS3, RPS3A, RPS4X, RPS5, RPS6, RPS7, RPS8, RPS9, S100A10, S100A6, SNCG, TFF3, TFPI, TIMP3, TMSB10, TMSB4X, TPT1, TXNIP, VIM
